Gene list: Desipramine
Species: Homo sapiens
Database: Enrichr library IDG Drug Targets 2022
Set type: protein targets of a drug or compound
Resource: https://drugcentral.org/

Genes (36):
- HTR1D (5-hydroxytryptamine receptor 1D)
- SLC22A1 (solute carrier family 22 member 1)
- SLC6A2 (solute carrier family 6 member 2)
- KCNH2 (potassium voltage-gated channel subfamily H member 2)
- DRD2 (dopamine receptor D2)
- CHRM2 (cholinergic receptor muscarinic 2)
- SCN3A (sodium voltage-gated channel alpha subunit 3)
- SCN2A (sodium voltage-gated channel alpha subunit 2)
- ADRA1A (adrenoceptor alpha 1A)
- ADRA2B (adrenoceptor alpha 2B)
- HTR1B (5-hydroxytryptamine receptor 1B)
- KCNJ5 (potassium inwardly rectifying channel subfamily J member 5)
- HTR6 (5-hydroxytryptamine receptor 6)
- SLC6A3 (solute carrier family 6 member 3)
- ADRA2A (adrenoceptor alpha 2A)
- HTR3B (5-hydroxytryptamine receptor 3B)
- HTR7 (5-hydroxytryptamine receptor 7)
- HTR4 (5-hydroxytryptamine receptor 4)
- HTR1F (5-hydroxytryptamine receptor 1F)
- HTR1A (5-hydroxytryptamine receptor 1A)
- SCN1A (sodium voltage-gated channel alpha subunit 1)
- HTR5A (5-hydroxytryptamine receptor 5A)
- CHRM3 (cholinergic receptor muscarinic 3)
- CACNG1 (calcium voltage-gated channel auxiliary subunit gamma 1)
- HRH1 (histamine receptor H1)
- SLC29A4 (solute carrier family 29 member 4)
- DRD1 (dopamine receptor D1)
- CHRM4 (cholinergic receptor muscarinic 4)
- KCNJ6 (potassium inwardly rectifying channel subfamily J member 6)
- HTR3A (5-hydroxytryptamine receptor 3A)
- CHRM1 (cholinergic receptor muscarinic 1)
- SLC6A4 (solute carrier family 6 member 4)
- HTR2B (5-hydroxytryptamine receptor 2B)
- HTR2C (5-hydroxytryptamine receptor 2C)
- HTR2A (5-hydroxytryptamine receptor 2A)
- CHRM5 (cholinergic receptor muscarinic 5)
